BICR22
Homo sapiens, Harmonizome dataset CCLE Cell Line Gene CNV Profiles

cell line derived from upper aerodigestive tract (Cancer Cell Line Encyclopedia)

Set type: cell line
Association: gene-cell line associations by copy number variation of gene across cell lines
Measurement: copy number variation by microarray

High copy number (694):
MORC1, GZMK, RSPH14, PTGER3, TXK, GNAZ, CORIN, MRPL19, TSTD2, CNGA1, NIPAL1, SLC10A4, SLAIN2, ZAR1, FRYL, SYT2, SLITRK3, NFXL1, COMMD8, ATP10D, FBXW8, TMEM108, ECT2, NCEH1, SPATA16,
TMEM212, LINC02877, ARL14, SHOX2, MFSD1, C3orf80, SCARNA7, KPNA4, IFT80, MIR16-2, IL12A, MIR15B, TRIM59, MIR3919, RSRC1, SMC4, RARRES1, LXN, GFM1, IQCJ, B3GALNT1, P2RY1, RAP2B, ARHGEF26-AS1, ARHGEF26,
DHX36, SCHIP1, GPR149, SIAH2, CLRN1, ERICH6, CLRN1-AS1, GPR171, GPR87, P2RY13, IQCJ-SCHIP1, P2RY14, IGSF10, TMEM14EP, MIR5186, P2RY12, AADACL2, AADACP1, LINC01192, WWTR1-AS1, EIF2A, SERP1, PFN2, LOC646903, WWTR1,
TM4SF4, TM4SF1, TM4SF18, COMMD2, ANKUB1, RNF13, SELENOT, TSC22D2, LOC100507537, MME, TM9SF2, GHSR, TNFSF10, CPA3, AGTR1, CPB1, HLTF, HPS3, HLTF-AS1, GYG1, CP, ING5, D2HGDH, FNDC3B, NUTM2A,
EIF5A2, RPL22L1, SLC7A14, CLDN11, MIR569, MAP6D1, PARL, MIR4789, MBNL1, AADAC, SUCNR1, MBNL1-AS1, NAALADL2-AS3, KCNAB1, VEPH1, PTX3, SLC66A1LP, SSR3, GMPS, KCNAB1-AS1, SLC33A1, KCNAB1-AS2, NMD3, SPTSSB, OTOL1,
BCHE, PLD1, PPM1L, MLF1, MED12L, SERPINI2, ZBBX, LRRC77P, PDCD10, GOLIM4, SERPINI1, NLGN1, PLCH1, MISO1, TIPARP, CCNL1, TIPARP-AS1, PA2G4P4, LINC00881, LINC00886, LINC00880, LEKR1, NOL4, TPGS2, CELF4,
GAL3ST2, TNIK, SLC2A2, MIR551B, RPH3AL, GAREM1, MIR302F, SV2C, MIR4318, YEATS2, KLHL24, TBL1XR1, LINC00578, ZMAT3, KCNMB2, TEC, WDR49, TTC14, CCDC39, ZNF397, ZSCAN30, ZNF271P, ZNF24, ZNF396, INO80C,
DTNA, MIR3975, GALNT1, KIAA1328, GABRB1, RNF138, SLC25A52, RNF125, B4GALT6, TRAPPC8, MEP1B, TTR, C18ORF21, SLC39A6, ELP2, LRRIQ4, LOC100128164, SAMD7, LRRC34, SEC62, GPR160, MIR187, PRKCI, SKIL, PHC3,
WBP11P1, LOC100652770, DSG2, DSG1, DSC2, DSC1, DSC3, DSG3, ASXL3, DSG4, MBD5, KLHL6, MCF2L2, SNHG33, LAMP3, DCUN1D1, B3GNT5, MCCC1, NDUFB5, ACTL6A, MRPL47, PEX5L, USP13, KCNMB3, ZNF639,
MFN1, GNB4, LRRC31, FHOD3, DNAJC19, FXR1, ATP11B, MAPRE2, MOCOS, KLHL14, EGFEM1P, TERC, MYNN, ACTRT3, LINC01014, KRTAP5-9, KRTAP5-10, KRTAP5-8, KRTAP5-7, FLJ46066, SOX2, SOX2-OT, MIR548W, NADSYN1, KRTAP5-11,
PIK3R3, OCIAD2, OCIAD1, RPRD1A, SLC25A21, DHCR7, CCDC178, SI, CWH43, FLJ42102, RPTOR, PIK3CA, RNU6-52P, TUBA3C, LINC00442, PTCH1, NAALADL2, CFH, IER5L, SH3GLB2, DOLPP1, MIGA2, CRAT, PTPA, BRINP1,
C9orf50, NTMT1, ASB6, LINC00421, ANKRD26P3, UGT2B15, TLR4, DOLK, LINC00963, NUP188, C9orf78, TOR1B, TOR1A, FNBP1, SNORA70C, PTGES, LINC02913, GPR107, C5, TRIM32, WHRN, ATP6V1G1, PRRX2, RAB14, LOC100506100,
ZER1, ZDHHC12, SET, PKN3, PHYHD1, LRRC8A, SPOUT1, ENDOG, TBC1D13, MIR147A, NCS1, LOC100272217, ASS1, DYNC2I2, SPTAN1, GLE1, TMEM268, ODF2, SLC27A4, KIF12, AMBP, CNTRL, FBXW2, LOC100288842, PSMD5,
ZNF618, SLC31A2, FKBP15, CUTALP, PHF19, MIR3664, ZFP37, AKNA, ST6GALNAC6, MIR4672, AK1, STOM, GSN, KYAT1, MIR455, TRAF1, MIR219B, CERCAM, MIR219A2, URM1, MEGF9, CDK5RAP2, TNFSF8, EXOSC2, PRDM12,
HDHD3, ALAD, POLE3, ASTN2-AS1, BSPRY, LOC100505478, RGS3, C9orf43, PRPF4, RNF183, TPTE2, LINC00474, WDR31, OR1L4, OR1B1, OR1Q1, OR1L3, PTGS1, ORM2, TNC, SNORA65, RPL12, MRRF, PIP5KL1, ST6GALNAC4,
OR1L1, COQ4, TRUB2, CDC26, GGTA1P, SLC31A1, OR1L8, OR1J2, OR1N1, OR1J1, OR1J4, OR1N2, COL27A1, TNFSF15, SLC46A2, GTF3C5, RALGDS, GBGT1, OBP2B, ABO, ADAMTS13, RPL7A, SNORD36A, SNORD36C, SNORD24,
STKLD1, SURF2, REXO4, SURF1, SURF4, SNORD36B, MED22, GFI1B, FUBP3, TSC1, ZNF79, GTF3C4, DELEC1, LINGO2, LOC146481, LRSAM1, OR1K1, OR5C1, OR1L6, CRB2, MIR601, RABEPK, LHX6, RBM18, PPP6C,
DPM2, DAB2IP, SCAI, MIR181A2, MIR181B2, MIR181A2HG, MYMK, FAM163B, CACFD1, SLC2A6, ADAMTSL2, LHX2, GOLGA1, NIBAN2, ZBTB34, FAM225A, SLC2A8, GARNL3, FAM225B, CDK9, MIR2861, MIR3960, OLFML2A, FPGS, ENG,
PTRH1, CFAP157, TOR2A, SH2D3C, TTC16, SPACA9, SURF6, TTF1, DDX31, BARHL1, ADGRD2, NR5A1, PAPPA, LOC100129034, PSMB7, LMX1B, MED27, HSDL2, CFAP77, MIR4478, NRON, MVB12B, LOC100130700, SNORD90, PDCL,
RC3H2, ZBTB6, MIR600, MIR600HG, ZBTB26, STRBP, GPR21, RABGAP1, PTGES2-DT, PTGES2, INIP, SLC25A25-AS1, PBX3, SWI5, GOLGA2, TTLL11, EEIG1, DNM1, MIR199B, MIR3154, BBLN, LCN2, CIZ1, MIR4669, ZBTB43,
DBH, SHANK2-AS1, ARPC5L, RPL35, HSPA5, MIR3911, NAIF1, SNX30, SHLD2, LOC283914, GJB6, KIAA1958, AK8, WDR38, UCK1, SLC25A25, MORN5, SETX, NTNG2, NEK6, GNG10, DNAJC25, DNAJC25-GNG10, RAPGEF1, SESTD1,
HLA-DRB5, LRRC37A5P, HLA-DRB1, SGCB, LRRC66, NR6A1, SARDH, STXBP1, GJA3, GJB2, ANGPTL2, MAPKAP1, HLA-DRB6, FIBCD1, AIF1L, SUSD1, MIR3689C, MIR3689E, MIR3689A, FCN2, FCN1, MIR3689F, MIR3689D1, MIR3689D2, MIR3689B,
QRFP, PLPP7, NDUFA8, LOC401557, OLFM1, MIR4668, SPATA18, DCUN1D4, LOC642236, RNU6ATAC, BRD3OS, BRD3, GAPVD1, POMT1, SNORD62A, SNORD62B, FAM78A, SHOC1, LAMC3, PRRC2B, USP46, UGCG, DENND1A, PSPC1, PAEP,
PPP1R26, PPP1R26-AS1, OBP2A, LCN1, PIERCE1, GPC6, MRPS2, WDR5, RALGPS1, PTBP3, COL5A1, MPHOSPH8, RXRA, TMEM250, NACC2, KCNT1, LCN9, SOHLH1, GLT6D1, LINC01502, ZNF883, TPCN2, ZMYM2, PRKACG, FXN,
TMEM252, SNAPC4, PABIR1, PMPCA, ENTR1, CAMSAP1, NUP214, DNLZ, CARD9, ABL1, UBAC1, OR4F13P, EEF1DP3, C9orf163, PGM5-AS1, SEC16A, INPP5E, EDF1, PHPT1, MAMDC4, LHX3, NRARP, LOC100132352, BANCR, MIR3621,
LRRC26, MIR602, LINC02907, LCN8, LCN12, C8G, FBXW5, MIR4479, TRAF2, MIR4292, AJM1, ANAPC2, SSNA1, TPRN, CIMIP2A, TUBB4B, RNF208, CYSRT1, RNF224, SLC34A3, TMEM203, NDOR1, MIR204, SHANK2, EHMT1,
ENTREP1, CFAP95-DT, PTAR1, CFAP95, MAMDC2-AS1, MAMDC2, SMC5-DT, LCNL1, PTGDS, CLIC3, PAXX, DPP7, LCN15, LCN10, SNORA17A, SNORA17B, LOC100128593, SNHG7, DIPK1B, LCN6, MAN1B1, VAV2, STPG3-AS1, STPG3, NELFB,
TOR4A, TUBBP5, ZMYND19, ENTPD8, NSMF, NOXA1, ARRDC1-AS1, ARRDC1, GRIN1, MIR4674, EGFL7, AGPAT2, MIR126, PGM5, RABL6, TMEM141, CCDC183-AS1, CCDC183, CEMIP2

Low copy number (594):
ZNF483, DIAPH2, KCTD7, PTGR1, CMTM7, GRIA3, LINC01298, GRM7, INTS3, LINC00922, GYG2, RAD51AP2, MSGN1, GEN1, BABAM2, LANCL3, RDH14, SMC6, NT5C1B-RDH14, NT5C1B, TP53I3, PFN4, SF3B6, FKBP1B, ITSN2,
WDCP, MFSD2B, MYCNOS, MYCN, CYRIA, VSNL1, MIR4757, OSR1, MATN3, TTC32, LINC00954, RHOB, FAM228A, UBXN2A, KCNIP4, FAM86C1P, GDF7, LAPTM4A, FAM228B, APOB, DDX1, LOC100129216, KCNS3, LDAH, PUM2,
LOC645949, LAMTOR1, FOLR3, MIR3165, FOLR1, INPPL1, PHOX2A, FOLR2, MIR139, TPBGL, MIR326, RPS3, KLHL35, SNORD15B, SNORD15A, ATAD2B, MIR4696, LIPT2, RNASEH1, ADI1, TRAPPC12, RNASEH1-DT, LOC100506274, OR2AT4, CYS1,
KLF11, ITPR1, RNF121, IL18BP, LOC100133315, MIR4692, ARAP1, STARD10, MIR3125, ATG16L2, MIR4262, NTSR2, CLPB, PDE2A, ARRB1, SLCO2B1, PSD3, GDPD5, KCNE3, POLD3, SERPINH1, RNF169, MOGAT2, RPS7, LINC01304,
LOC400940, SOX11, PXDN, MYT1L-AS1, UCHL1, GRHL1, RRM2, MIR4261, ODC1, SNORA80B, PHOX2B, DCAF4L1, NSUN7, SLC30A9, WDR35, SHISA3, GRASLND, LINC00487, KCNF1, PDIA6, LINC00570, SLC66A3, ATP6V1C2, PWRN2, PDS5A,
LOC401127, LRATD1, LIAS, UGDH, IL1RAPL1, LOC283214, KCTD14, LOC100506474, TRIB2, UCP2, UCP3, DNAJB13, COA4, MRPL48, OMP, CLNS1A, THAP12, AAMDC, INTS4, P4HA3, ANAPC15, LRTOMT, NUMA1, SPCS2, PGM2L1,
WNT11, DGAT2, CHRDL2, GDPD4, MAP6, COLEC11, MIR4802, CHRNA9, SILC1, LINC01249, TMEM33, NEU3, IAH1, ITGB1BP1, CPSF3, KIDINS220, ID2, BEND4, RSAD2, MIR4429, E2F6, CIMIP5, LOC344967, WDR19, RPL9,
RFC1, KCTD21, THRSP, NDUFC2-KCTD14, NDUFC2, ALG8, P2RY6, RELT, FAM168A, B3GNT6, PLEKHB1, AQP11, RSF1, PPME1, LPIN1, MAPK9, TBC1D9B, MIR1229, MGAT4B, LTC4S, MAML1, CANX, SCGB3A1, SPATA31J1, XRRA1,
XPR1, TSKU, MYO7A, LOC100268168, RPL26L1, DUSP1, ADAM17, GABBR2, CMPK2, CNOT6, FLJ33534, CBY3, GUF1, YIPF7, KLF3-AS1, RHOH, KLHL5, SMIM14, KLB, UGDH-AS1, MIR340, C2CD3, MIR4634, ARHGEF17, P2RY2,
PAAF1, CAPN5, DRD1, ROCK2, SFXN1, EMSY, PTTG2, NKX2-5, SQSTM1, MRNIP, OR2Y1, FLT4, ACP1, MIR577, UGT8, RUFY1, GREB1, FBXW11, SNORA74B, CREBRF, MBOAT2, KLF3, MIR574, TLR6, TLR10,
FAM114A1, LINC01061, CPEB4, MIR4801, MIR1973, RNF144A, GNPDA2, FCHSD2, RNF130, YWHAQ, SNCB, GPRIN1, MIR4281, CDHR2, RNF44, LOC100507387, SNHG8, SNORA24, NDST3, MSX2, PP12613, SMIM43, ANXA5, BOD1, GUCY2EP,
LINC01115, TMEM18, RAB6A, LRRC32, PGM2, RELL1, HEIH, LINC00847, MGAT1, TRAM1L1, PROP1, HNRNPH1, FAM153CP, GMCL2, N4BP3, RMND5B, NHP2, ALKAL2, OSTC, GAR1, KIAA1191, ARL10, NOP16, HIGD2A, ZFP62,
BNIP1, ERGIC1, BTNL9, TLR1, RRH, ZNF354C, ZNF879, NSG2, C5orf47, ZNF454, UVRAG, C4orf33, APBB2, FAM193B, TMED9, DDX41, DOK3, B4GALT7, PDLIM7, F12, PFN3, PRR7, DBN1, MIR4638, GAB2,
LOC645513, PITX2, ENPEP, FAF2, CLTB, JADE1, CCNA2, EXOSC9, LOC285593, STC2, PAK1, N4BP2, GABRA4, FLJ16171, METTL14, CEP170P1, MYOZ2, ARLN, ETNPPL, FABP2, CFI, SH3YL1, ATP6V0E1, RPL34, TPO,
ANKRD50, SIMC1, ACER3, GABRG1, PRR7-AS1, GRK6, HSPA4L, PLK4, SLC25A31, INTU, FAT4, MIR2054, OR2V1, CPLX2, LRIT3, HPCAL1, AACSP1, NARS2, LEF1-AS1, CYP2U1, SGMS2, UBE2K, GFPT2, SLC34A1, TRIM41,
USP35, NEURL1B, FGFR4, SH3PXD2B, MFSD8, ABHD18, EFCAB9, UBTD2, EIF4E1B, DEFB108B, LINC01216, PRSS12, LOC643201, NPNT, ARAP2, MAD2L1, NUDT6, FGF2, SEC24B-AS1, AIMP1, PCDH10, GABRA2, COX7B2, PPP3CA-DT, CETN4P,
IL21, BBS12, IL2, BBS7, ATP8A1, PHYKPL, HNRNPAB, CISD2, SPRY1, CLK4, ZNF354A, ZNF354B, ZFP2, DDIT4L, LAMTOR3, DAPP1, DNAJB14, H2AZ1, LOC256880, LINC01091, AP1AR, TIFA, FAM241A, HADH, MTTP,
ADH7, C4orf17, TRMT10A, PRELID1, MXD3, RAB24, MIR1243, LMAN2, RGS14, LOC202181, NOL10, TRIM7, ZNF346, UIMC1, MIR3684, EIF4E, METAP1, OR2V2, HK3, ARSJ, TSPAN17, TNIP3, PRDM5, PDE5A, PLA2G12A,
CASP6, FAM181B, USP53, GIMD1, SLC39A8, CCDC90B, MIR708, DDIAS, BLTP1, SNORA70E, ADH1B, KLHL29, BDH2, MIR5579, GRM6, ADAMTS2, LINC00298, NEUROG2, PAPSS1, ADH1A, ADH4, PCNAP1, ADH5, CENPE, MIR367,
MIR302D, MIR302A, MIR302B, MIR302C, LARP7, INTS12, NWD2, SEC24B, PGRMC2, PRCP, PCF11, ANKRD42, RAB30-DT, RAB30, ADAD1, MIR4300, SLC9B2, SLC9B1, ADH6, FHIT, ZGRF1, LARP1B, CXXC4, NDST4, TACR3,
TBC1D1, SDC1, RASGEF1C, RBM47, FAM110C, PGCKA1, MANBA, TMEM156, UNC5A, LEF1, LOC100507053, NBAS, THOC3, PDHA2, GSTCD, NDNF, DKK2, COL25A1, MCUB, SYNPO2, NFKB1, LINC00299, STPG2, EGF, EED,
EMCN, HIKESHI, CCDC81, ALPK1, GRXCR1, SCLT1, TBCK, ADH1C, UBE2D3, RPL34-DT, SMARCAD1, NSD1, TET2, ATOH1, HRH2, ARHGEF38-IT1, MIR548AL, CCDC89, MYT1L, PRSS23, GRM5-AS1, PICALM, RAP1GDS1, PPP3CA, CTSC,
FZD4, OR7E2P, LIMCH1, CREBZF, TMEM126B, TMEM126A, NAALAD2, CHORDC1, BANK1, FOLH1B, SNORD96A, BMPR1B, LOC100506368, SLIT2-IT1, SYTL2, MIR4490, SMIM20, TRIM64, FAM76B, TAF1B, AFG2A, CEP57, PACRGL, RAB38, TRIM77,
TMEM135, SLC34A2, ANAPC4, SEPSECS, IZUMO1R, MIR218-1, SOD3, MIR573, JRKL, MIR1260B, CCDC82, PDLIM5, HEPHL1, VSTM5, MED17, PIWIL4, PTPRN2, SLC36A4, MTNR1B
